Set: abnormality of cholesterol metabolism
Species: Homo sapiens
Database: Harmonizome dataset GWASdb SNP-Phenotype Associations
Link: http://jjwanglab.org/gwasdb/gwasdb2/gwasdb2/go_trait/HP:0003107
Set type: phenotype
Association: gene-phenotype associations by manual GWAS curation
Measurement: genetic association by data aggregation from genome-wide association and other genetic association studies

Genes (492):
LDLR, CELSR2, APOC1, APOB, ACKR1, CETP, LPA, DOCK7, SUGP1, HMGCR, ABCG8, ABCA1, GGT1, PSKH1, GCKR, LOC157273, GALNT2, HPR, PCSK9, FADS1, HECTD4, HNF4A, LUC7L, LIPC, SLC22A12,
NRXN2, CCND3, F2, LDAH, LPL, TMPRSS6, SLC2A9, SLC22A1, HLA-DRA, G6PD, CMIP, TTC39B, TOMM40, SH2B3, PABPC4, UBE2L3, STARD3, TOP1, TRPS1, HNF1A, DOCK6, FUT2, DNAH11, HFE, GPAM,
NUTF2, SLC39A8, ZNF101, BUD13, NPC1L1, ST3GAL4, MMAB, ZPR1, RCL1, PSMD3, RAB3GAP1, ABCG2, FPR3, MTARC1, APOA5, ALPL, TBL2, ABCA8, PNPLA3, GP1BA, MARCHF8, FAM13A, ABCB11, PLA2G7, MACO1,
DAGLB, SNX13, RBM5, SPTY2D1, PGS1, ABCG5, GPLD1, THPO, NECTIN2, STAB1, KCTD10, DOK7, PRKAG2, FADS2, FRK, SLC14A2, CHLSN, TNFRSF13B, ZNF664, ZNF664-FAM101A, THRB, TIMM23, ARL15, VLDLR, ALDH2, SLC25A27,
PLEC, CPS1, UGT1A10, TDRD6, CSNK1G3, PHC1, FAM117B, RAF1, HBA1, DENND4A, TMEM79, ANGPTL8, SETD2, PCIF1, USP24, DNAJC13, BRAP, CYP39A1, ASAP3, FTO, C1orf220, SAMM50, SBNO1, PHLDB1, GSK3B,
EFCAB13, PPARA, WDR72, CMTM6, CDK6, EVI5, METTL25B, ANGPTL4, XPO7, TERT, RPS11, PCNX3, DPEP3, LRP2, PRKCE, PXK, TYMP, ABO, NR1H3, CCDC162P, TOM1, LOC100507053, ATG7, NYNRIN, SYT17,
DPEP2, TFR2, GFOD2, PTPRD, SCARB1, POU2F3, BAZ1B, PAMR1, MMP26, ITGA4, GABBR2, RBMS3, GALP, TSHZ2, BTBD1, NCAPH2, WDR81, MMP25, EPO, ZFPM2, SPMIP4, PDE10A, ZNF236, MYO1H, RNF150,
APOH, TLE2, LIMCH1, CDKN2B-AS1, BRCA2, KIF26B, FHOD3, OAS3, RYR3, SH3RF1, TMEM131L, ANOS1, SHLD1, LRRC3B, FAH, HERPUD1, FAM234A, ZNF257, PEBP4, TSPAN13, COL27A1, CNTN4, FRMD4A, LVRN, ANO3,
CYP2U1, SGCZ, CSMD1, LTBP1, FBXL17, CTNNA2, SLIT3, TRAPPC8, MKLN1, STK10, TRPM3, PCSK7, MEGF11, SCN3B, NEGR1, GRM1, CPO, TMEM120B, PRKCA, CENPC, TPCN2, SCUBE1, INVS, ERBB4, CAD,
TMEM106B, CLCN3, ADAM23, GCSAML, MYOM1, FOXN3, LHPP, NINL, WDFY4, DUOX1, SLIT2, OR51E1, TFPT, ACVRL1, AUNIP, POU1F1, ANO7, NOX4, ZNF57, TEKT5, LARGE1, IQCN, FAM163A, LMBR1, NKAIN2,
MTSS1, CDHR1, CERS6, LRFN5, DMXL2, DAXX, DLG2, NPAS3, PCSK2, ATP2B2, RPA3, TAPBP, CCDC190, MSRA, APOE, MTFR1L, RPS18, ID4, TEX10, SMR3A, ASTN2, ACR, PLEKHA7, RMDN2, LINC03122,
DNAH2, TTC28, OPCML, ECT2L, FRMD6, PTPRN2, PAX5, SAV1, PABPC1L, MECOM, HHAT, DLGAP1, VMP1, LOXL2, SEMA5A, RAB3C, SRGAP1, CLCNKA, CA12, EXOC6, AHCYL2, OXTR, PCDH9, ASIC2, SGMS2,
TENM2, SYBU, ALDH7A1, MFHAS1, PLCB4, PHF21B, SORCS3, C3, ANXA9, IRAG2, ENPEP, RORA, SERPINC1, RASGRP4, TMPRSS15, RUNX1, CHODL, ZDHHC19, ALK, CHKA, ETFA, COL19A1, GINS1, LSAMP, GCNT2,
EHBP1, HAO1, ERP44, FAM107B, KIRREL3, LYRM4, ADAM29, HPCAL1, ARHGAP25, MYO7A, SLC9A9, HTT, PLXNC1, FAM3B, UBTD2, CSMD3, TRIB1, NUP93, ASPA, ZBTB37, SIK3, WWOX, HIVEP1, GARRE1, TPM4,
IGSF21, KLF6, EGFR, GPR139, IPO8, MTMR3, INTS9, MYH14, IL1RAPL2, GRID2, ZAN, AGMO, TP63, EED, MAP3K4, ATL1, ACSS1, FMNL2, GUCY1A2, IQCJ, LCP1, EHMT1, CBLC, NCR3LG1, PALM2AKAP2,
PCYT1A, WARS2, SUSD6, PDE4D, NUP35, RNF10, PCDH15, CA10, SHROOM2, LOC643542, RHBDD2, KCNQ5, GATC, DFFB, PKNOX2, COL11A2, DDX54, BFSP1, TSPYL1, FSD1L, TMEM132D, SH3BP4, CABLES1, PRKN, FBXO32,
ARHGAP28, ATF2, LARS2, CD36, KCNQ1, PHEX, KLHL29, RBMS1, ST8SIA6, MDGA2, NIN, DOCK4, CNTN3, NRG3, CHRDL1, CR1L, AR, MYB, SLC17A3, ADGRD1, PPARGC1B, CD300E, CST7, TFRC, SPTA1,
TMEM86B, PCSK5, AP3B2, SMARCA4, JMJD1C, SHANK2, RNF213, TCF7L2, SLC30A4, KDM4C, ENPP3, C6, BEND3, TGIF1, TTC27, NTM, GLIS3, FKBP7, L3MBTL4, GPR180, ANKS1B, EMSY, LOC100506127, AP3S2, CNTNAP2,
LUZP2, ZMIZ1, ST6GALNAC3, CACNA2D3, NETO1, PROC, REPS1, FGF14, LRRN2, ADRA1A, PKHD1, PNPT1, CLDN16, PLB1, IL20RA, PID1, HPGDS, RPH3A, NXN, IKZF2, ERCC3, SMARCAD1, ADAMTS16, SLC16A10, ALDH1B1,
BAIAP2, AP1M2, PPARG, ADAMTSL1, KSR2, CTNND2, GBP2, CNTNAP5, DPYSL2, KCNG3, AFAP1L1, SLC22A3, KIF16B, CREB5, ENG, FGFR2
